Organism: Candidozyma auris
Source: Gene Ontology annotations
Aspect: molecular function
Evidence codes: IEA electronic annotation

Genes annotated directly (1):
- CJI97_005185: enables, IEA

GO term: 3-hydroxyanthranilate 3,4-dioxygenase activity
Catalysis of the reaction: 3-hydroxyanthranilate + O2 = cis,cis-2-amino-3-(3-oxoprop-1-enyl)but-2-enedioate + H+.
Identifier: GO:0000334
Parent terms: is a oxidoreductase activity, acting on single donors with incorporation of molecular oxygen, incorporation of two atoms of oxygen
